# Enlargement of the proximal femoral epiphysis

Organism: Homo sapiens
Source: Human Phenotype Ontology gene annotations

An abnormal enlargement of the proximal epiphysis of the femur.

Genes with this phenotype in their diseases (2):
- CCN6 (cellular communication network factor 6): Progressive pseudorheumatoid dysplasia (ORPHA:1159, occasional); progressive pseudorheumatoid arthropathy of childhood (OMIM:208230)
- COL10A1 (collagen type X alpha 1 chain): Schmid metaphyseal chondrodysplasia (OMIM:156500, 7/7)

Identifier: HP:0003371
Synonyms: Enlarged capital femoral epiphyses; Enlarged end part of innermost thighbone
Parent terms: is a Abnormality of the epiphysis of the femoral head; is a Enlarged epiphyses
